# resistance to chemicals: normal (chloramphenicol)

Organism: Saccharomyces cerevisiae S288C
Source: Saccharomyces Genome Database phenotype annotations

Genes whose perturbation gives this phenotype (32):
- ARO80 (Aro80p): null, systematic mutation set PMID:11943786
- ASG1 (Asg1p): null, systematic mutation set PMID:11943786
- ECM22 (Ecm22p): null, systematic mutation set PMID:11943786
- EDS1 (Eds1p): null, systematic mutation set PMID:11943786
- ERT1 (Ert1p): null, systematic mutation set PMID:11943786
- GSM1 (Zn(II)2Cys6 transcription factor GSM1): null, systematic mutation set PMID:11943786
- HAL9 (Hal9p): null, systematic mutation set PMID:11943786
- OAF3 (Oaf3p): null, systematic mutation set PMID:11943786
- PDR8 (Pdr8p): null, systematic mutation set PMID:11943786
- PUL4 (Pul4p): null, systematic mutation set PMID:11943786
- RDR1 (Rdr1p): null, systematic mutation set PMID:11943786
- RDS1 (Rds1p): null, systematic mutation set PMID:11943786
- RDS2 (gluconeogenesis transcription factor RDS2): null, systematic mutation set PMID:11943786
- RDS3 (U2 snRNP complex subunit RDS3): null, systematic mutation set PMID:11943786
- SEF1 (Sef1p): null, systematic mutation set PMID:11943786
- SIP4 (Sip4p): null, systematic mutation set PMID:11943786
- STB4 (Stb4p): null, systematic mutation set PMID:11943786
- STB5 (Stb5p): null, systematic mutation set PMID:11943786
- TBS1 (Tbs1p): null, systematic mutation set PMID:11943786
- THI2 (Thi2p): null, systematic mutation set PMID:11943786
- TOG1 (Tog1p): null, systematic mutation set PMID:11943786
- UPC2 (Upc2p): null, systematic mutation set PMID:11943786
- URC2 (Urc2p): null, systematic mutation set PMID:11943786
- WAR1 (War1p): null, systematic mutation set PMID:11943786
- YJL206C (uncharacterized protein): null, systematic mutation set PMID:11943786
- YKL222C (uncharacterized protein): null, systematic mutation set PMID:11943786
- YLL054C (uncharacterized protein): null, systematic mutation set PMID:11943786
- YLR278C (uncharacterized protein): null, systematic mutation set PMID:11943786
- YPR196W (putative maltose-responsive transcription factor): null, systematic mutation set PMID:11943786
- YRM1 (Yrm1p): null, systematic mutation set PMID:11943786
- YRR1 (Yrr1p): null, systematic mutation set PMID:11943786
- ZNF1 (DNA-binding domain containing protein): null, systematic mutation set PMID:11943786

Parent terms: is a resistance to chemicals: normal
